Organism: Homo sapiens
Source: DSigDB
Evidence: PubChem bioassay activity

Targets (1):
- ESR1 (estrogen receptor 1): Potency 0.6682 uM; Potency 2.5119 uM; Ratio Potency (uM) 15.0742 uM; Potency 15.089 uM

Compound: palmitic acid
